Urocitellus parryii: curated Gene Ontology annotations
Source: UniProt-GOA
Evidence codes: ISS sequence or structural similarity

mitochondrial inner membrane (cellular component, GO:0005743)
- MT-CYB (Cytochrome b): located in, ISS
